Organism: Mus musculus
Source: Gene Ontology annotations
Aspect: molecular function
Evidence codes: IBA biological aspect of ancestor; IEA electronic annotation; IMP mutant phenotype; ISO sequence orthology; ISS sequence or structural similarity

Genes annotated directly (6):
- Apmap (adipocyte plasma membrane associated protein): enables, IBA; IEA; ISO
- Ca1 (carbonic anhydrase 1): enables, IEA; ISO
- Ca2 (carbonic anhydrase 2): enables, IEA; ISO
- Pon1 (paraoxonase 1): enables, IMP PMID:9685159; IEA; ISS; IBA; 1 more
- Pon2 (paraoxonase 2): enables, IEA; IBA
- Pon3 (paraoxonase 3): enables, IEA; IBA; ISO

GO term: arylesterase activity
Catalysis of the reaction: a phenyl acetate + H2O = a phenol + acetate.
Identifier: GO:0004064
Parent terms: is a carboxylic ester hydrolase activity
